# EP300 (EP300 lysine acetyltransferase)

Organism: Homo sapiens
Source: TransmiR v3, literature

Activated microRNAs (6):
- hsa-mir-9: PLC-PRF-5, Luciferase reporter assay; PMID 36669583
- hsa-mir-21: PMID 23451269, 24983504
- hsa-mir-1246: B cells, ChIP; PMID 36165173
- hsa-mir-150: feedback loop; PMID 26644403
- hsa-mir-7-1: U937, ChIP; PMID 36629882
- hsa-mir-451b: RAW264.7, Luciferase reporter assay; PMID 36275894

Repressed microRNAs (4):
- hsa-mir-142: MDA-MB-231, ChIP; PMID 32866906
- hsa-mir-200c: PMID 22384255
- hsa-mir-146a: SKBr-3, ChIP; PMID 31111958
- hsa-mir-141: PMID 22384255
